response to endoplasmic reticulum stress (GO:0034976)
Drosophila melanogaster, FlyEnrichr library GO Biological Process 2018

Set type: genes annotated to a Gene Ontology biological process

Genes (38):
atos bark bgm Bicra Calx Cat Cbs Cdk5 Cdk5alpha CG11594 CG11842 CG15611 CG33298 CG8405 CG9003 CG9518 cnc Der-1 Edem2 Egm eIF2beta ERp60 Fic Gtpx Hsc70-3
Ire1 Marf meigo Mekk1 Mgtor ninaA Pdi PPP1R15 S2P shep sip3 Ufm1 Xbp1
